# Glycogen Storage Disease Type V

Organism: Homo sapiens
Source: DisGeNET, all sources
Class: Disease or Syndrome

Score 0.3 or more (2):
PYGM, ACE

Score 0.1 to 0.3 (1):
HIF1A

Score below 0.1, mostly text-mined (19):
ACTN3 AMPD1 CPT2 PPL AKT1 AKT2 AMPD2 APRT ATP2A1 PTK2B MSTN MXD1 MB MFAP1 MT-CO1 PGM1 PYGL SLC2A4 MADD

UMLS: C0017924
